# Apical complex

Organism: Homo sapiens
Source: Enrichr library Jensen COMPARTMENTS
Set type: proteins located in a subcellular compartment
Resource: http://compartments.jensenlab.org/

Genes (1314):
NPHS1, HSPA4, SLC15A1, CELSR3, CSN2, CLDN2, SYMPK, SLC16A13, NOG, SLC12A2, ATP7B, AP4M1, TMF1, FBXW4, DYNLRB1, CCR5, IL6R, POLR2B, SCNN1A, SHC4, PTGER1, MT-CO3, DAB2, PKNOX2, CAV2,
CYP7A1, DSPP, LCN15, MYO5C, FMN1, MIP, CD99, TRPV6, ADCYAP1R1, NECTIN4, C1orf116, TNFRSF10B, CD36, APOA1, LIN7A, RBSN, PKD2, MUC12, SHOX2, CLCN5, CHAT, PPIG, IGF2, SLC39A8, NOS3,
KLK3, PAFAH1B1, MYO5B, CEACAM7, RAB4A, APEX1, KRT18, ATIC, NGF, MPDZ, GPSM2, NGFR, ELMOD1, PIGR, CLTRN, SLC22A15, SCT, RHBG, CLDN19, WLS, SFTPD, SIX3, KIRREL1, TSPAN4, NR3C2,
EBF2, SLC46A1, AQP9, ATR, SLC4A1, GCOM1, CTNNB1, TAC1, SLCO1C1, WNK4, SLC6A14, TAS1R2, CLCA1, VPS51, RDX, NUMB, M6PR, LMX1B, NID1, SLC30A4, NF2, PALS1, EPB41, SLC7A1, UPK3B,
KRT10, REG1A, SYTL2, FGF13, TLR9, RAB13, GAST, PLCB2, ZHX3, FLOT1, SIX6, SLC9A4, BHLHA9, CTTN, SCNN1G, HCCS, SLC35A2, BEST1, FUT2, CLDN6, OTP, AMBN, WNT3, MAF, TRIM33,
TES, EPS8, NPPA, CEACAM6, DUOX2, GJA1, SLC22A13, F11R, CD164, MVD, SNORD31, CPSF4, RAB17, SNRPA, DCLK1, BLM, CA2, MMP1, SLC24A4, CDH2, TBC1D9B, KCNE3, CFTR, SMS, AXIN2,
FOLR1, FGF4, RSPO2, SLC28A1, CD79A, ENPP1, ST14, CBLIF, STK26, PWAR5, TNS3, HPGDS, TRO, P2RY6, 28S, HABP2, ANXA5, ANO4, LOX, DEFB4B, VANGL1, NTS, TP53, TALDO1, KCNQ5,
ITGAV, GJB1, RAPGEF3, CTSL, FGF19, TET1, OSGEP, SCARNA14, RAB27B, VAULT, ARHGAP1, RHCE, DUOXA2, 18S, WNT7A, HGF, H1-7, TG, CTNND1, CD4, GLUL, SLC26A3, TRIM62, PROX1, SNX18,
PIMREG, DLX5, FGFR1, LHX2, PPP1R12A, CALM1, SLC12A3, SHANK2, AMTN, LRRC26, PLEKHA8, SLC23A2, ATOH1, SLC13A2, HSD3B1, EXOC4, VAMP3, USH1C, COX5A, S100A8, SLC47A2, CTSD, ARL13B, CEACAM1, KRT19,
AVPR2, RGS18, ADGRL3, C6orf58, ADGRV1, EXTL3, BMP4, HEBP1, GUCY2C, KRT13, IL10, SLC22A5, LYZ, WNT3A, HOPX, SLC52A3, CDH23, GOLPH3, S100G, SLC10A6, MEIS2, NUMBL, MARVELD3, PALLD, ENDOV,
TFRC, SLC10A2, CCL11, KCNE1, ADCY3, MSX2, ATP12A, SLC16A14, SLC26A11, SLC30A5, BPIFA2, KCNA10, SLC1A5, CD59, DUOXA1, MMP14, ABCC4, FUT1, SRC, SLC26A9, AQP2, DEFB1, RHCG, WHRN, ANXA13,
VANGL2, ATP4A, CCT3, MLPH, PIGA, RAB10, CA4, JAG1, PIGN, CASP8, SLC51B, NADK, NMUR2, CLIC6, ARHGEF1, MMP3, MUC1, NEUROG2, RAB27A, LMAN2, BMP2, AKAP13, PTS, TRPM4, NR0B2,
TLR4, SLC4A5, KRT75, JAM3, AFDN, TGFB1, LLGL2, MUL1, NECTIN3, PRL, WASHC5, CLDN15, CCL21, DAND5, AQP10, NOTUM, VWA1, SLC17A3, GUCA2A, SCNN1B, SLC39A4, CD320, STXBP2, SLC5A8, CXCL8,
PCSK6, CCAR1, SLC30A1, SLC19A1, ARHGAP17, EXOC3, KCNE2, RAP2A, LIN7B, ENPP2, SLC4A7, TBX4, GNAT3, CD6, APEH, TRIM37, PDGFC, OGA, EVX1, MAP2, ABCC11, HSPA8, LGALS7, PTPRO, ELANE,
CHRNA4, SELL, EEA1, IL4I1, SLC20A2, LGALS7B, NANP, TAS1R1, PTPA, ELP1, TRPV5, SGK1, TBX1, GTPBP4, UCHL1, ABCC1, PIKFYVE, HOXD13, HAND2, CALB2, SLC5A12, ANO1, PLK2, WT1, TNFRSF11A,
CD44, SLC29A4, MSN, LLGL1, IGSF5, ADGRG2, ABCG8, GUCA2B, SHPK, IFT88, PTH1R, KCNJ13, SERPINA1, SLC39A1, SLC40A1, NEUROG1, MARCKS, SLC23A1, AGFG1, MUC20, ADCY10, HAMP, TBX2, KIAA0586, SLC26A4,
CHL1, AQP1, SLC35G5, TTR, FGF7, SLC6A19, CEACAM5, DPP4, TAS1R3, VIP, TMEM67, UGT1A1, CDKN2A, MMP2, LEF1, LAP3, SLC22A6, PHF13, BBS2, SYP, MFRP, PRKD1, CAMSAP3, SLC46A2, SHH,
CILK1, RPE65, P2RY4, PHYKPL, KANTR, WRNIP1, KRT5, SRGN, MUC16, RAB11A, SLC10A1, STX4, F2RL1, ARHGAP11B, AGTR1, ABCB4, ACR, SLC30A6, EEF1A2, SLC9A3, CA3, JAM2, SLC2A2, SLC3A1, CALCOCO2,
SLC26A1, P2RX2, SLC5A6, TECTA, GJE1, STAT6, SLC4A10, EMX1, SULT1E1, COCH, TLR5, EDN1, RAB5A, PLLP, KL, SPAG17, UPK3A, OXT, PARD3, IL1RN, CXCL12, RASIP1, IL2, ARPC1A, ICAM1,
AMN, NCF4, ANPEP, IL13, SLC5A3, AADAT, AMELX, ITPR2, FGF16, ATP8B1, SNAR-F, SLC4A2, ESPN, NHERF2, WASL, MIR320E, LDLR, EPRS1, PSMA6, TIMP2, TNF, CYS1, PGM3, SLCO4C1, ENTPD1,
SLC1A3, FSCN1, TECTB, NES, IBSP, FCGRT, GREM1, PKHD1, ITGA2, WNK1, LIAS, SLC16A9, LANCL3, KNG1, CDH5, SLC22A1, DEFB103A, MORN1, FGF1, NKX6-2, ABCC5, OPN1LW, SLCO1B3, GCG, CSN3,
RAB25, MFGE8, CLDN1, SNAP23, RAB3D, SLC12A6, GPNMB, GPC1, CLCN2, CSAD, CRADD, SNRNP40, SNAI2, CLCN3, KCNJ1, SELE, SLC22A7, SMUG1, ANXA4, ADSL, SPP1, MARVELD2, AQP4, PROM1, PYDC1,
MELTF, CXCL5, CDX2, GJB2, NPS, RBM8A, AREG, SERPINE1, KLK4, SIGLEC12, SLC22A11, TNFSF13B, TST, SP7, PTN, KCNJ10, CBL, ASGR1, CCL22, TLR2, SDF4, SLC7A13, SP9, ANO10, PANX1,
DISP2, FGFR2, LBX1, DACH1, UBE2S, NODAL, AQP6, MIR155HG, COBL, TGFB2, KCNK6, PKD1, CSF2, FZD1, B2M, POU6F1, ANO7, TRPC6, C1orf210, LGALS4, UPK1A, EOGT, GALNT6, VAMP7, RAB3IP,
PTK2, HSPD1, TGOLN2, APOB, CLCNKA, SLC5A1, LRP2, CASR, NHERF4, CRELD1, OCLN, RAP1A, CXCL1, CLCNKB, MCIDAS, GDF1, SLC41A3, MUC6, TJP2, RHAG, ENO2, NECTIN2, SLC2A9, MORC1, SLC16A1,
GRP, STK39, HFE, HGD, HOXD11, PRSS8, AQP7, HBA1, CD40LG, PTK2B, CLDN3, ADRB2, SLC47A1, CD81, GUK1, MYO6, PES1, BSND, SAMHD1, MRPS7, CCK, PKD2L1, NECTIN1, CTSA, SLC11A2,
PRKG1, CLEC2B, PODXL, SLC4A9, TJP3, SP8, PTPN13, AP2M1, TIMP1, SOX9, ACE, GRXCR2, BCL2A1, SLC4A11, RNF217-AS1, SLC29A1, TRPC1, PRKCI, HTR4, CDX1, DLX2, ACP5, NT5M, EOMES, WWC1,
SLC8A1, ACKR1, TRPV1, GSN, TNC, ABCC3, HSPG2, ARF6, CLCN4, DLX6, CYLD, NSF, TP53BP2, PIP, KCNMA1, SND1, PTPRC, DDX41, STAU1, RAPGEF4, NPTXR, RBP3, CALB1, AARD, AKAP4,
UPK2, NTRK2, RAB8A, SLC15A2, GLS, CXCL11, MAPK3, SLC26A2, IL1B, SHROOM3, KCNJ15, BTG2, ANKS4B, CNTN1, HEPH, PPCS, MYLK, MSX1, PATJ, BSG, BTN1A1, CSH2, KCNQ1, MMP11, JCHAIN,
NCAM1, SLC5A4, A4GALT, CHGA, PGR, ADRA2A, CXCL10, POMC, HSD11B2, NPC1L1, SLC22A8, ATP11A, CYP3A5, JUN, FABP6, TMPRSS11D, PALM2AKAP2, MYO7B, CALM2, YES1, RHO, WDTC1, MUC5B, ESR1, NEUROD4,
FURIN, FGF23, SPTBN5, CWC22, LMO7, BACE1, CD63, FXYD2, P2RX6, AQP5, ENTPD3, IFITM2, CFAP418-AS1, SI, MARCHF7, FGF9, CYLC1, KIRREL2, ABCC2, AQP3, SLC5A2, PVALB, CUBN, DMBT1, KCNK2,
HBEGF, CNKSR3, CLDN16, TRPM6, REN, TGM2, PRKCZ, CCL5, TMIE, CLDN4, CTSS, KRAS, TWIST1, SLCO1B1, CNOT11, SLC26A5, TCFL5, CFL1, CLIC4, CTSC, SLC7A9, SLC16A3, CD300LG, EPHA4, TBK1,
EFS, SLCO1A2, HTR7, PTCH1, CAV1, RHOA, INTU, KLK1, UGT1A6, SLC19A3, TRNP1, VSIR, P2RX5, ESAM, EGFR, SERPINF1, SLC34A2, GNPNAT1, LAMP2, MMD, CD55, KRT4, IGF2R, CDC42, AP1M1,
APOA5, RAP2C, SOSTDC1, CP, FABP1, ATP2B2, PVR, SLC22A4, AMOTL2, RAP2B, SHROOM2, SLC26A6, DLL1, WNT5A, NKX2-6, MUC7, ARSL, IHH, LPA, SLC22A12, PCDH15, LGR5, VILL, P2RY2, HGFAC,
VCL, SLC2A1, MYO7A, DNAJC22, RAB11FIP2, CRHR1, CLDN8, CLDN5, NOTCH1, FZD3, SAP30BP, CGNL1, CLU, ENPP3, SLC12A4, AP1M2, ATP2C1, DUOX1, TNFSF11, PDZK1, APOE, STX3, SLC30A2, GUSB, CELSR1,
MET, HCK, SLC16A4, KCNK5, IL6, SLPI, SDC1, OMA1, SLC2A12, ARF3, ICAM2, CASP3, SLC2A5, IL1A, ESR2, GBA3, KRT83, IL4, KRT8, SIX1, HRAS, CCL20, STXBP3, LIN7C, SLC5A11,
STK11, MAPK8, AMOT, PDE5A, SLC38A5, SLC39A5, WNT11, SYCN, CYP3A4, RHOJ, TCN2, CRB3, NOS1, CLCA2, ADCYAP1, PRSS57, KCNA1, VWF, MST1R, CXADR, RAB18, MUC13, OMP, LALBA, DLG4,
FANCC, SLC6A20, SLC2A13, TSLP, FAS-AS1, YBX3, USP10, RCL1, ABCG2, ABCG1, SLC36A1, FOXI1, ERVW-1, NUMA1, ABCB11, UPK1B, SHBG, ATP6V0A4, XK, SLCO4A1, SLC28A3, NEDD4L, ASCL1, SALL1, MUC2,
UMOD, FGF8, DEFB103B, CD68, CUX2, SNRPF, CLDN7, SLC26A7, ALB, PAK4, ACE2, SLC51A, ITGAM, TGFB3, KRT20, NLRP6, SLC34A1, PTGER3, ERBB3, SLC34A3, MMP7, DUSP23, MMP9, LRPAP1, SPA17,
AGTR2, AGT, SLC22A3, GLI1, CGN, ALPP, BGLAP, IL17A, MAPT, CYP24A1, ACTG1, MUC4, CPN1, C1R, HOXA10, ATP2B1, PRKG2, RRH, NF1, SLC13A3, SMOX, SLC3A2, ZP2, PLAT, SLC12A1,
ERBIN, ACTB, WNK3, DNM2, MYO1A, CST8, MIS18A, PGRMC1, AKT1, SLC4A8, NTF3, GLS2, RAC2, HJV, HSPB3, CYBRD1, SLC25A16, RNF112, NR3C1, CASP2, PAX6, LGALS3, LAMP1, GMNC, TBX22,
SNAI1, FAP, TRPM7, TMC1, TPO, PIK3C2A, NR1I2, SLC36A2, C4BPA, KRT7, CYCS, PLAC8, GJB6, SLC6A6, CHRNA10, NAPA, VEGFA, IGF1R, SLC6A4, NHERF1, NIN, MARK2, STC1, SATB2, MUC5AC,
TFF3, RLBP1, LMCD1, RBP1, EN1, MUC17, SMIM1, SLC2A7, BEST2, SASS6, LPAR2, YJEFN3, CD8A, CEMP1, CTNNBL1, MCAM, VAMP2, C19orf48P, PARD6B, F2, MERTK, WAS, PLAC1, CA6, TRARG1,
SLC9A2, HOXA13, TF, CD46, SLC14A1, IGFBP2, PRDM10, GGT2P, CLCA4, TCN1, SLC29A2, FGFR3, VIL1, SLC17A1, NPPB, MME, SLC4A4, GLI3, MPP3, GOT2, FOS, C3W5P5, SLC22A16, TCP1, ACTR3,
RCCD1, PITX1, CDH17, SLC52A2, FZD8, GPBAR1, IMPG2, IFNG, CDH1, HOXD12, SLC19A2, EMD, SLC28A2, VAMP8, DLAT, SLC9A1, IGF1, SCRIB, TJP1, TRPM5, DECR1, DSG2, ACSM1, AMELY, ONECUT1,
GGT1, FHL1, ACOT8, TRPV4, PDZK1IP1, LMX1A, SLCO2B1, CX3CL1, MGAM, IRF6, HMBS, STX2, CALCA, PAX8, FOXJ1, TPD52, TP63, SLC6A13, EPHA1, CD9, SPARC, MAP2K7, GALNT4, FLOT2, NEDD4,
CCL2, SLC14A2, SOX2, HSPE1, IQGAP1, CRP, PDPN, P2RX7, DUSP6, BDNF, CA12, RUNX2, ABCB1, TRPC3, ZIC3, ATP7A, SCGB1A1, VCAM1, OTOF, KRT14, VTN, FGF2, SLC13A1, CA1, KCNK1,
SLC22A9, PTEN, TOB2, P2RX4, EXOC5, SLC22A10, DEFB4A, ABCC12, CRB1, LEP, ADRA2C, ABCG5, SNTN, PTH, CLDN10, MAL, EGF, TRIT1, PYY, FOLH1, AKTIP, FGF10, DVL2, ARHGDIA, SLC9A8,
CRB2, VDR, USF2, SLC22A2, POU4F3, L1CAM, PSD, MTOR, SLC30A7, NPY, CLCN6, PHEX, LCT, SLC26A10P, EZR, NPPC, SLC6A18, ERBB2, KDM2A, SLC1A1, RAB7A, CA7, FASTKD4, CDHR5, ATP6V1B1,
ANXA1, ABCA1, TIAM1, F3, F5H8K0, EPB41L5, SOCS1, STAT3, MYZAP, SCARB1, AQP8, DMP1, P4HB, ANO6, SLC50A1, KCND2, DLX3, CA5B, CD2AP, NDC80, NR1H4, CUX1, ROR2, GOPC, CD2,
PGP, IYD, LPAR5, DSP, PLEKHA7, ANXA6, ATM, CALM3, SLC6A12, HNF4A, LPO, SST, CTSB, INS, MYC, PTHLH, SLC2A3, SLCO2A1, HOXA11, ATP2B4, TBX5, PLA2G1B, ANG, ADRA2B, KCNN4,
PROM2, STRC, SLC16A7, CAPN1, INSM1, ENTPD2, SLC12A7, CA14, SLC2A14, SLC5A5, EPCAM, TSHR, MEGF11, CDHR2, AVP, STX1A, MEG8, CDH13, GP2, ZFYVE9, SLC39A14, DMXL1, LAX1, SELENOW, BMP7,
PTGER4, MRAP, KHK, SLC44A4, RASSF6, STK24, PRNP, TMC2, RAPGEF2, SPICE1, TMPRSS15, ANXA2, ATP2C2, ITGB1
